Organism: Homo sapiens
Source: miEAA, NPInter mature

microRNAs (56):
- hsa-miR-142-3p
- hsa-miR-1205
- hsa-miR-101-3p
- hsa-miR-23b-3p
- hsa-miR-143-3p
- hsa-miR-3150a-3p
- hsa-miR-3167
- hsa-miR-628-3p
- hsa-miR-20b-3p
- hsa-miR-1972
- hsa-miR-491-3p
- hsa-miR-583
- hsa-miR-320b
- hsa-miR-708-3p
- hsa-miR-590-3p
- hsa-miR-876-3p
- hsa-miR-3128
- hsa-miR-186-3p
- hsa-miR-561-3p
- hsa-miR-1294
- hsa-miR-4316
- hsa-miR-374a-3p
- hsa-miR-1291
- hsa-miR-548s
- hsa-miR-1262
- hsa-miR-587
- hsa-miR-548u
- hsa-miR-15a-3p
- hsa-miR-298
- hsa-miR-3123
- hsa-miR-2110
- hsa-miR-591
- hsa-miR-4269
- hsa-miR-1276
- hsa-miR-744-3p
- hsa-miR-4311
- hsa-miR-485-3p
- hsa-miR-637
- hsa-miR-512-3p
- hsa-miR-541-3p
- hsa-miR-588
- hsa-miR-129-2-3p
- hsa-miR-3187-3p
- hsa-miR-139-3p
- hsa-miR-342-3p
- hsa-miR-655-3p
- hsa-miR-1244
- hsa-miR-135b-3p
- hsa-miR-645
- hsa-miR-551b-3p
- hsa-miR-508-3p
- hsa-miR-569
- hsa-miR-219a-2-3p
- hsa-miR-182-3p
- hsa-miR-374b-3p
- hsa-miR-4260

microRNA set: ATF7IP
